# Tripeptidyl peptidases (TPP)

Organism: Drosophila melanogaster
Source: FlyBase gene groups

Members (1):
- TppII (Tripeptidyl-peptidase II)

Identifier: FBgg0001450
Parent terms: subgroup of S8 serine peptidases (S8P)
